# PMC4259415-oncotarget-05-10198-s002.xlsx-Sheet1-ILK Pathway ILK

Organism: Homo sapiens
Source: Enrichr library Rummagene kinases
Set type: gene sets mined from supplementary tables of open-access papers
Resource: https://rummagene.com/

Genes (490):
ACAN, ACTA1, ACTA2, ACTB, ACTG1, ACTG2, ACTN1, ACTN2, ACTN3, ACTN4, AKT1, AKT2, AKT3, ALK, ANGPTL6, AREG, ARHGEF6, ATF1, ATF2, ATF3, ATF4, ATF5, ATF6, ATF7, AXL,
BAD, BCAR1, BDNF, BMP1, BMP10, BMP2, BMP3, BMP4, BMP5, BMP6, BMP7, BMP8A, BMP8B, BTC, CASP3, CASP9, CCN2, CCND1, CDC42, CDH1, CDH10, CDH11, CDH12, CDH13, CDH15,
CDH16, CDH17, CDH18, CDH19, CDH2, CDH20, CDH22, CDH23, CDH24, CDH26, CDH3, CDH4, CDH5, CDH6, CDH7, CDH8, CDH9, CEBPB, CFL1, CFL2, CGB1, CGB2, CGB3, CGB5, CGB7,
CGB8, CHUK, CLEC11A, COL10A1, COL11A1, COL11A2, COL12A1, COL13A1, COL14A1, COL15A1, COL16A1, COL17A1, COL18A1, COL19A1, COL1A1, COL1A2, COL20A1, COL22A1, COL23A1, COL24A1, COL25A1, COL27A1, COL2A1, COL3A1, COL4A1,
COL4A2, COL4A3, COL4A4, COL4A5, COL4A6, COL5A1, COL5A2, COL5A3, COL6A1, COL6A2, COL6A3, COL7A1, COL8A1, COL8A2, COL9A1, COL9A2, COL9A3, CREB1, CREB3, CREB3L4, CSF1R, CSH1, CSH2, CSHL1, CTNNB1,
CXCL12, DCHS1, DDR1, DDR2, DOCK1, DRC4, DSP, ECM1, ECM2, EFEMP1, EFEMP2, EGF, EGFR, ELN, EPHA1, EPHA2, EPHA3, EPHA4, EPHA5, EPHA7, EPHA8, EPHB1, EPHB2, EPHB3, EPHB4,
EPHB6, EPOR, EPYC, ERBB2, ERBB3, ERBB4, FBLIM1, FBN1, FBN2, FERMT2, FGF1, FGF10, FGF11, FGF12, FGF13, FGF14, FGF16, FGF17, FGF18, FGF19, FGF2, FGF20, FGF21, FGF22, FGF23,
FGF4, FGF5, FGF6, FGF7, FGF8, FGFR1, FGFR2, FGFR3, FGFR4, FLNA, FLNB, FLNC, FLT1, FLT3, FLT4, FN1, FOS, FOSB, FOSL1, FOSL2, FRAS1, FREM1, FREM2, FREM3, FYRD1,
GAS1, GAS2, GAS6, GCFC2, GDF1, GDF10, GDF15, GDF2, GDF5, GDF6, GDF9, GFER, GH1, GH2, GHRH, GMFG, GNRH1, GPC6, GSK3A, GSK3B, HAPLN1, HAPLN2, HAPLN3, HAPLN4, HDGF,
HGF, HIF1A, HNF1A, HNF1B, HNF4A, HSPG2, IGF1, IGF1R, IGF2, IL2, IL3, IL6, IL9, ILK, IMPG1, IMPG2, INSR, INSRR, IRS1, IRS2, IRS4, ITGAD, ITGAE, ITGAL, ITGAM,
ITGAV, ITGAX, ITGB1, ITGB2, ITGB3, ITGB4, ITGB5, ITGB6, ITGB7, ITGB8, JUN, JUNB, JUND, KDR, KIT, KITLG, KLF10, KRT18, LAMA1, LAMA2, LAMA3, LAMA4, LAMA5, LAMB1, LAMB2,
LAMB3, LAMC1, LAMC2, LAMC3, LEF1, LEFTY1, LEFTY2, LHB, LIFR, LIMS1, LIMS2, LMTK1, LMTK2, LMTK3, LTBP1, LTBP2, LTBP3, LTBP4, MAPK1, MAPK10, MAPK3, MAPK6, MAPK8, MAPK9, MDK,
MEPE, MERTK, MET, MMRN2, MST1R, MTOR, MUC1, MUSK, MYH1, MYH10, MYH11, MYH13, MYH14, MYH15, MYH2, MYH3, MYH4, MYH6, MYH7, MYH7B, MYH8, MYH9, MYL1, MYL11, MYL12A,
MYL12B, MYL2, MYL3, MYL4, MYL6, MYL7, MYL9, MYO10, MYO15A, MYO18B, MYO1A, MYO1B, MYO1C, MYO1D, MYO1E, MYO1F, MYO1G, MYO3A, MYO3B, MYO5A, MYO5B, MYO6, MYO7A, MYO7B, MYO9A,
MYO9B, NACA, NCAN, NCK2, NFE2L1, NFKB1, NGF, NOS2, NRG1, NRG2, NRG3, NRG4, NTF3, NTF4, NTRK1, NTRK2, NTRK3, NUDT6, OGN, PARVA, PARVB, PCDHGA12, PDGFA, PDGFB, PDGFC,
PDGFD, PDGFRA, PDGFRB, PDPK1, PDPK2P, PENK, PGF, PIK3R1, PIK3R2, PIK3R3, PIK3R4, PIK3R5, PLPP3, PPBP, PPP1R14B, PPP2CA, PPP2CB, PPP2R1A, PPP2R1B, PPP2R2A, PPP2R2B, PPP2R2C, PPP2R3A, PPP2R3B, PPP2R5A,
PPP2R5B, PPP2R5C, PPP2R5D, PPP2R5E, PRG2, PRG4, PROK1, PSIP1, PTEN, PTGS2, PTK2, PTK2B, PTK7, PTN, PTPA, PXN, RAC1, RAC2, RAC3, RET, RHOA, RHOB, RHOC, RHOD, RHOG,
RHOH, RHOJ, RHOQ, RND2, RND3, ROR1, ROR2, ROS1, RPS6KA4, RPS6KA5, RSU1, RYK, SEMA3A, SEMA4B, SEMA4G, SEMA5A, SMC3, SNAI1, SNAI2, SPOCK1, SPOCK2, SPOCK3, SPON1, SPON2, SPP1,
TCF12, TCF15, TCF19, TCF21, TCF23, TCF3, TCF4, TCF7, TCF7L1, TCF7L2, TEAD1, TEAD4, TEK, TESK1, TFAM, TGFA, TGFB1, TGFB1I1, TGFB2, TGFB3, THPO, TIE1, TIMP1, TIMP2, TIMP3,
TIMP4, TMSB4X, TNC, TNF, TYMP, TYRO3, UTS2, VCAN, VEGFA, VEGFB, VEGFC, VEGFD, VIM, ZEB1, ZNF354A

Study: PMC4259415
